Organism: Homo sapiens
Source: HGNC gene groups

Members (3):
- RAMP2 (receptor activity modifying protein 2)
- RAMP3 (receptor activity modifying protein 3)
- RAMP1 (receptor activity modifying protein 1)

Gene group: Receptor (G protein-coupled) activity modifying proteins (RAMP)
References: PMID:9620797.
Identifier: HGNC group 718
